Organism: Homo sapiens
Source: LncTarD

Positively regulated targets (3):
- DHX9 (DExH-box helicase 9): Lung cancer, transcriptional regulation, tumorigenesis(+); PMID 33795683
- KRAS (KRas proto-oncogene, GTPase): Lung cancer, transcriptional regulation, tumorigenesis(+); PMID 33795683
- NPM1 (nucleophosmin 1): Lung cancer, transcriptional regulation, tumorigenesis(+); PMID 33795683

Regulator (lncRNA or gene): KIMAT1
